Organism: Homo sapiens
Source: Rat Genome Database disease ontology annotations
Evidence codes: IAGP association of genotype and phenotype

Genes annotated directly (1):
- FBXO22 (F-box protein 22): IAGP from ClinVar; IAGP from OMIM

Disease: Tayoun-Maawali syndrome
A syndrome characterized by growth restriction, neurodevelopmental delay, and craniofacial abnormalities that has material basis in homozygous mutation in the FBXO22 gene on chromosome 15q24.
Identifier: DOID:0070826
Synonyms: TYMAS
Parent terms: is a autosomal recessive disease; is a syndrome; is a Neurodevelopmental Disorders; is a Growth Disorders; is a Craniofacial Abnormalities
